Organism: Homo sapiens
Source: Harmonizome dataset GeneRIF Biological Term Annotations
Set type: biological term
Association: gene-biological term associations from literature-supported statements describing functions of genes
Measurement: association by literature curation

Genes (91):
SRC, EGF, SDCBP, NHERF1, PTH1R, ANXA2, DLG1, SLK, FN1, PXN, EZR, HIF1A, HNRNPA1, AKT1, CA9, PTK2, RHOA, PRKCA, TUBB4B, NF2, RHOB, BCAR1, STK10, AKT2, PRKCG,
RAC1, NOS2, ANO1, RAB11A, PAK1, HCLS1, GRK2, FAS, CD44, MSN, RHOBTB2, ZAP70, DAG1, ITGB4, SLC2A1, PRKCI, MTA1, WWOX, L1CAM, SDC2, PODXL, KIT, ADRA1B, SYK, PIP5K1C,
JAK3, DSG3, ARHGDIA, ICAM1, MYC, EHD4, MYO5B, MIR183, TSC1, ARHGEF7, SLC9A3, CD81, ABCC2, PRKACA, MYO18A, RAP2A, CDH1, NES, FSCN1, ALCAM, PLEKHG6, ADORA2B, PTP4A3, ITGB1, VCAM1,
SIX1, HGF, LCK, ACTA2, MET, ANXA1, S100P, MCF2, S1PR2, THBD, CDC42, MIR22, PTHLH, CLIC5, GSK3B, RDX

Set: ezrin
